tRNA-binding
Homo sapiens, Human Protein Atlas

Genes (31):
AARS1, AARS2, AIMP1, CTU1, DTD1, DTD2, EIF1AX, EIF1AY, EIF2AK4, ELP3, IFIT5, IGHMBP2, MARS1, METTL1, MRPS27, NSUN2, NSUN3, PTRH1, RPL35A, SEPSECS, SLFN11, TARBP1, TARS1, THUMPD3, TRMT1,
TRMT11, TRMT1L, TRMU, XPO5, XPOT, YARS1
